DNA replication preinitiation complex
Homo sapiens, Enrichr library Jensen COMPARTMENTS

Set type: proteins located in a subcellular compartment
Resource: http://compartments.jensenlab.org/

Genes (115):
- SLC1A6 (solute carrier family 1 member 6)
- HTR2A (5-hydroxytryptamine receptor 2A)
- HSA-MIR-199A-5P
- DHH (desert hedgehog signaling molecule)
- TIMELESS (timeless circadian regulator)
- H3C4 (H3 clustered histone 4)
- RMRP (RNA component of mitochondrial RNA processing endoribonuclease)
- HSA-MIR-210-3P
- H3C10 (H3 clustered histone 10)
- HSA-MIR-370-3P
- HTR1A (5-hydroxytryptamine receptor 1A)
- NDUFB2 (NADH:ubiquinone oxidoreductase subunit B2)
- GAN (gigaxonin)
- OXR1 (oxidation resistance 1)
- HTR1D (5-hydroxytryptamine receptor 1D)
- NGF (nerve growth factor)
- MCM5 (minichromosome maintenance complex component 5)
- ATAD5 (ATPase family AAA domain containing 5)
- H3C1 (H3 clustered histone 1)
- MCM6 (minichromosome maintenance complex component 6)
- HSA-MIR-132-3P
- GPAM (glycerol-3-phosphate acyltransferase, mitochondrial)
- ATRN (attractin)
- NPPA (natriuretic peptide A)
- CHTF18 (chromosome transmission fidelity factor 18)
- LINS1 (lines homolog 1)
- TICRR (TOPBP1 interacting checkpoint and replication regulator)
- GATA4 (GATA binding protein 4)
- BAZ2B (bromodomain adjacent to zinc finger domain 2B)
- SLC17A5 (solute carrier family 17 member 5)
- ORC6 (origin recognition complex subunit 6)
- TOPBP1 (DNA topoisomerase II binding protein 1)
- DTD1 (D-aminoacyl-tRNA deacylase 1)
- PPP3CA (protein phosphatase 3 catalytic subunit alpha)
- HSA-MIR-212-3P
- MEF2A (myocyte enhancer factor 2A)
- HTR2C (5-hydroxytryptamine receptor 2C)
- CDC45 (cell division cycle 45)
- LRR1 (leucine rich repeat protein 1)
- AHCTF1 (AT-hook containing transcription factor 1)
- FTCD (formimidoyltransferase cyclodeaminase)
- MMS22L (MMS22 like, DNA repair protein)
- MCM2 (minichromosome maintenance complex component 2)
- DNA2 (DNA replication helicase/nuclease 2)
- GLO1 (glyoxalase I)
- TONSL (tonsoku like, DNA repair protein)
- H3C8 (H3 clustered histone 8)
- ZFP36L1 (ZFP36 like 1 zinc finger CCCH-type)
- PTGER4 (prostaglandin E receptor 4)
- MCM7 (minichromosome maintenance complex component 7)
- CCM2 (CCM2 scaffold protein)
- EVI2A (ecotropic viral integration site 2A)
- H3C2 (H3 clustered histone 2)
- GMNN (geminin DNA replication inhibitor)
- MEF2D (myocyte enhancer factor 2D)
- TIPIN (TIMELESS interacting protein)
- PCSK7 (proprotein convertase subtilisin/kexin type 7)
- MCM4 (minichromosome maintenance complex component 4)
- MCM3 (minichromosome maintenance complex component 3)
- TOM1L2 (target of myb1 like 2 membrane trafficking protein)
- CASK (calcium/calmodulin dependent serine protein kinase)
- KLF11 (KLF transcription factor 11)
- MEF2C (myocyte enhancer factor 2C)
- CHEK2 (checkpoint kinase 2)
- CDT1 (chromatin licensing and DNA replication factor 1)
- HTR1B (5-hydroxytryptamine receptor 1B)
- EPGN (epithelial mitogen)
- MRC1 (mannose receptor C-type 1)
- POLR3E (RNA polymerase III subunit E)
- MIR206 (microRNA 206)
- RPL13A (ribosomal protein L13a)
- CDC6 (cell division cycle 6)
- HEG1 (heart development protein with EGF like domains 1)
- DBF4 (DBF4-CDC7 kinase regulatory subunit)
- H3C7 (H3 clustered histone 7)
- PPT2 (palmitoyl-protein thioesterase 2)
- GINS4 (GINS complex subunit 4)
- HSA-MIR-134-5P
- HLA-DRB5 (major histocompatibility complex, class II, DR beta 5)
- CHEK1 (checkpoint kinase 1)
- MGAM (maltase-glucoamylase)
- IER3IP1 (immediate early response 3 interacting protein 1)
- EPHA3 (EPH receptor A3)
- NPPB (natriuretic peptide B)
- KANTR (KANTR integral membrane protein)
- H3C11 (H3 clustered histone 11)
- SLC1A7 (solute carrier family 1 member 7)
- FBN2 (fibrillin 2)
- DLX1 (distal-less homeobox 1)
- MCM10 (minichromosome maintenance 10 replication initiation factor)
- GRHL2 (grainyhead like transcription factor 2)
- GINS3 (GINS complex subunit 3)
- CSTA (cystatin A)
- GINS2 (GINS complex subunit 2)
- FANCF (FA complementation group F)
- CALML5 (calmodulin like 5)
- DERA (deoxyribose-phosphate aldolase)
- DCLRE1B (DNA cross-link repair 1B)
- ZNF384 (zinc finger protein 384)
- DSC3 (desmocollin 3)
- RALBP1 (ralA binding protein 1)
- CDC7 (cell division cycle 7)
- FAF1 (Fas associated factor 1)
- PDXP (pyridoxal phosphatase)
- GMNC (geminin coiled-coil domain containing)
- NKX2-5 (NK2 homeobox 5)
- ESCO1 (establishment of sister chromatid cohesion N-acetyltransferase 1)
- MON1A (MON1 vesicular trafficking associated A)
- ADRA1D (adrenoceptor alpha 1D)
- GGCT (gamma-glutamylcyclotransferase)
- ORC4 (origin recognition complex subunit 4)
- WDHD1 (WD repeat and HMG-box DNA binding protein 1)
- NCOA4 (nuclear receptor coactivator 4)
- PCSK1N (proprotein convertase subtilisin/kexin type 1 inhibitor)
- DIAPH2 (diaphanous related formin 2)
